Akodon mystax: curated Gene Ontology annotations
Source: UniProt-GOA
Evidence codes: ISS sequence or structural similarity

mitochondrial inner membrane (cellular component, GO:0005743)
- MT-CYB (Cytochrome b): located in, ISS
